# GOBP_OSTEOCLAST_PROLIFERATION

Organism: Mus musculus
Source: MSigDB 2026.2.Mm, GO biological process

osteoclast proliferation

Members (14):
Ocstamp, Mir25, Gsk3b, Tcirg1, Grem1, Csf1, Npr3, Nfix, Tnfsf11, Nmb, Nmbr, Phf7, Flt3l, Pth

Exact source: GO:0002158
